Organism: Homo sapiens
Source: KEA3, GTEx.coexp library
Content: genes co-expressed with the kinase across GTEx samples

Co-expressed genes (300):
AACSP1, ACER1, ACP4, ACR, ACRBP, ACRV1, ACTL7B, ADAD1, ADAM18, ADAM2, ADAM29, ADAM30, ADAM32, AGBL5, AK8, AKAP3, AKNAD1, ALOXE3, ANKLE2, ANKMY1, ANKRD7, AQP5, ARID2, ARL4A, ATRIP,
AXDND1, BAG5, BAG6, BLMH, BOD1L2, BOLL, BPIFC, BRAP, BRD1, BRDT, BTBD16, BTG4, C11orf65, C16orf96, C1orf56, C1orf94, C22orf23, C8orf74, C9orf43, CABYR, CALR3, CAPN11, CATSPERD, CATSPERT, CATSPERZ,
CBX2, CCDC110, CCDC150, CCDC158, CCDC42, CCDC62, CCDC83, CCDC87, CCER1, CCIN, CCT6B, CDKN3, CENPU, CEP76, CETN1, CFAP184, CFAP97D1, CHCT1, CIMAP1C, CMTM2, COIL, COX8C, CRNDE, CSMD2-AS1, CSNK2B,
CT62, CUL3, DAB1-AS1, DBF4, DBIL5P, DCAF1, DCST1, DCST2, DDI1, DDX20, DDX4, DEUP1, DMRTB1, DNAAF8, DNAH8, DNAJB3P, DOT1L, DSCR8, DUS3L, EFCAB6, EID3, ELL3, EQTN, ERICH2, ERICH6,
ETV2, EXD1, FAM186B, FAM217A, FBRS, FBXO24, FBXO25, FKBP6, FNDC11, FTMT, GAPDHS, GARIN1B, GEMIN4, GIGYF2, GK2, GMPS, GPC2, GTSF1, HDGFL1, HORMAD1, HORMAD2, HSF2BP, HSF5, IL13, IPO4,
ISG20L2, KDM1A, KDM4D, KDM5B, KIF2B, KIF2C, KLHL10, KLK5, KRABD1, KRT10-AS1, KRT18P55, LDHC, LEF1-AS1, LINC00301, LINC00592, LINC00837, LINC01191, LINC01206, LINC01304, LINC01343, LINC01514, LINC01815, LINC02367, LINC02901, LIPM,
LRRC18, LRRC36, LRRC37A11P, LRRIQ3, LY6G6C, LYPD6B, LYZL1, LYZL2, LYZL4, MAEL, MARCHF10, MBD1, MBTD1, MCHR2-AS1, MED26, MEX3D, MORN3, MROH2B, NRAV, NT5C1B, NUP155, NUP188, NUP210L, NUP214, NUTM1,
ODF1, ODF2, OOEP, OTUB2, OVOL1-AS1, PABPC3, PAPOLB, PAQR7, PCAT6, PDCL2, PDHA2, PFN4, PGK2, PHF7, PHLDB3, PMFBP1, PPM1G, PPP1R2B, PPP1R36, PPP3R2, PRKACG, PRPS1L1, PRR22, PRSS54, PSORS1C1,
RAE1, RANGAP1, RBMXL2, RIBC2, RNF113B, RNF148, RNF168, RNF32, ROPN1, ROPN1B, RPL10L, RPL39L, SACK1C-AS1, SACK1F, SAP130, SAXO1, SENP1, SEPTIN12, SH3RF2, SHCBP1L, SLC6A16, SLC9B1, SLC9C1, SLCO6A1, SMPD2,
SOX30, SPACA1, SPACA3, SPACA4, SPACA7, SPATA16, SPATA18, SPATA19, SPATA22, SPATA31F1, SPATA31G1, SPATA4, SPDYA, SPINK2, SPMAP2, SPPL3, SRRT, SSMEM1, ST7L, SUN3, SURF2, SYCE3, TBATA, TBL2, TBL3,
TCP11, TEKT3, TEX264, TEX35, TEX38, TEX55, TEX56P, TKTL2, TMCO2, TMCO5A, TMEM225B, TMPRSS12, TPD52L3, TRIM28, TSACC, TSBP1, TSGA10, TSSK4, TTC23L, TTC29, TTLL5, TUBB4B, TUBG1, TULP2, TYSND1,
UBE2U, UBQLN3, USP42, USP7, UTP18, UVRAG-DT, VARS1, WDR53, WDR87, WFDC3, WFDC5, WIPI2, YBX2, ZC3H11D, ZC3H14, ZDHHC3, ZFAND4, ZMYND19, ZNF433, ZNF57, ZNF574, ZNF646, ZNRF4, ZPBP, ZPBP2

Kinase: CSNK2A2 (casein kinase 2 alpha 2)
